Transcription factor: ZNF81 (zinc finger protein 81)
Species: Homo sapiens
Database: ChEA3 tissue library, all tissues
Content: genes co-expressed with the factor in samples of this tissue

Co-expressed genes (300):
KRT18P34, TRIM69, TBC1D13, EDEM1, CH17-39B16.5, FAM149A, SNX8, SH3GL3, GOLGA2P7, ABHD16B, ZFAND3, GUSBP6, AC025263.3, GS1-124K5.12, GUSBP8, KCNJ18, PPP2R3B, DISP1, RP11-341D18.5, KMT2D, TLCD2, PRR16, ZNF536, CPSF1P1, LRRC37A14P,
PTPRJ, SPRED2, UCK2, KRT18P52, SNAP47, SUMF1, GUSBP1, FAM199X, NOS1, MGAT5, CEP72, RP11-98J23.2, TTLL12, GTPBP1, SCAP, RP11-687F6.4, PPP1R14C, BNIP2, BMP8B, GUSBP4, ELAVL1, DNAH14, HERC2, TSPAN17, PPP1R13B,
FAM74A4, RAB43, DNM1P47, SLC52A1, WIZ, RIMS4, SIGLEC15, TRIM14, SLC68A1, RP11-1212A22.1, SETD1B, OR13I1P, BMAL2, RP11-809N15.3, RASL10B, OR51J1, SIMC1, AC012354.8, RGPD4, CIDECP1, AC125232.1, DHX9, EXOC6B, CALHM1, CCDC134,
HROB, FAM20B, LRP5L, CCSER2, LRRC37BP1, WHAMMP2, NOP56P1, LYSMD4, PIGCP1, HMGN2P41, SDK2, RAPGEF1, EIF4BP2, MLLT6, RPSA2, ANKRD44, COX18, NLRC3, TTC13, SYCE3, TRAF7, PDZD2, RP11-226E21.4, NUFIP2, YBX1P1,
SPINK8, BEND3, MON1B, NAAA, ZNF629, STK39, OSBPL8, STRN, AOPEP, PAG1, OPRD1, DNM1P46, SLC30A2, AC127070.1, ZBTB46, C3orf52, GNL3LP1, CELSR1, AC126544.4, EXOC4, RIPK4, SLCO3A1, VHL, AC019109.1, CCNB1IP1,
LRRC19, RAD23A, POMK, DPY19L1, KAT5, CHD2, ZNF169, IMPG2, OGFOD1P1, AKR1C6P, ZDHHC23, TYW3, WTIP, ADGRF2P, METTL3, HAPSTR1, DPF1, KMT2C, RANBP17, DYNC1LI1, IGF2BP1, LXN, TCF20, GLYATL1P4, CACNG2,
CALM3, RP11-252A24.2, GAPDHP1, TCP11L2, IGFL4, TET2, PGS1, ZBTB37, ILRUN, PDPK2P, ASIC1, RP11-619A10.1, NPHP3, HERC1, EVC, TECPR2, PPP4R1, ZNF396, UBQLNL, ARHGAP19, EIF2AK2, ADAMTS17, MALSU1, TP53RK, UBXN2A,
KLF7P1, TBC1D5, CLEC1A, YWHAEP7, KNOP1, FXNP2, TIAM1, CH17-64J14.4, CLDN10, ZNF788P, CASS4, CCDC32, QPCTL, DOCK8, UBE4B, ARPIN, RP11-42O15.2, ZDHHC8, CCDC125, ZNF350, HELZ, KIAA2012, NAGS, CCDC40, FBXW4P1,
TRIM38, FEZF2, ATM, TRPC2, PHF3, SSPOP, KANSL3, SEC14L5, ZNF142, AC072052.7, PINK1, GPALPP1, SYNE2, HOMER2, CTB-167G5.3, RPL32P33, LRBA, AMER1, JMJD1C, ZKSCAN1, NIBAN3, DRC2, AL023806.1, RP11-4K3__A.3, HMGN2P25,
CTD-2054N24.1, BEND6, ATG7, HMGN2, ZNF460, ZNF124, SOCS4, MPV17L, RP11-1023L17.1, CBL, APAF1, RP11-216N14.7, RP11-474L11.5, PLEKHM1, HNRNPA1P49, ADAMTS16, SMCHD1, RPLP0P6, EEFSEC, C8orf33, SSH2, KLHL35, TMC3, NFX1, GPATCH2,
TRIP12, RP11-366I13.3, MNT, RP4-796I17.5, RGP1, LMTK2, SLC37A3, RAD18, GPR50, RNF169, PLXNC1, SNX6, COL24A1, AC098831.4, ZNF487, NUP42, USP24, ANKRD62, RP11-705C15.2, STK4, VPS13C, CFLAR, PLEKHM1P1, ARL17A, MAPK8IP3,
EIF4BP9, HABP4, TLR3, TAF8, RALGAPA1, ZBED6, BLTP1, ANKRD17, PPP2R3A, H3C10, ZFP62, B4GALNT2, SCTR, LONP2, MRE11, LYST, MAGIX, SHISAL2A, MACF1, HMGN2P46, SMG1, MBNL1, PDS5A, POLA1, LETMD1
